Set: pesticides
Species: Homo sapiens
Database: Harmonizome dataset GeneRIF Biological Term Annotations
Set type: biological term
Association: gene-biological term associations from literature-supported statements describing functions of genes
Measurement: association by literature curation

Genes (17):
ABCB1, APOE, CYP1A1, CYP2A6, CYP2D6, CYP3A4, GSTM1, GSTP1, GSTT1, HMOX1, HRAS, PON1, PON2, PON3, SKP1, SNCA, TP53
